Disease: Polycystic Kidney, Type 1 Autosomal Dominant Disease
Species: Homo sapiens
Database: DisGeNET, curated associations
UMLS: C0887850
Class: Congenital Abnormality

Associated genes (8):
- PRKCSH (PRKCSH beta subunit of glucosidase II): score 0.50; GENOMICS_ENGLAND; 1 papers
- MYC (MYC proto-oncogene, bHLH transcription factor): score 0.30; CTD; 1 papers
- PKD1 (polycystin 1, transient receptor potential channel interacting): score 0.30; CTD; 6 papers
- PKD2 (polycystin 2, transient receptor potential cation channel): score 0.30; CTD; 6 papers
- PPARG (peroxisome proliferator activated receptor gamma): score 0.30; CTD; 1 papers
- GANAB (glucosidase II alpha subunit): score 0.30; CTD; 0 papers
- BRD4 (bromodomain containing 4): score 0.30; CTD; 1 papers
- ANKS6 (ankyrin repeat and sterile alpha motif domain containing 6): score 0.30; CTD; 1 papers
